# mosaic variegated aneuploidy syndrome 1

Organism: Saccharomyces cerevisiae S288C
Source: Alliance of Genome Resources disease annotations
Evidence codes: IEA electronic annotation

A mosaic variegated aneuploidy syndrome that is characterized by slow growth before and after birth, shorter than average height, unusually small head size, and an increased risk of developing cancer in childhood, and that has material basis in homozygous or compound heterozygous mutation in the BUB1B gene on chromosome 15q15.

Associated genes (1):
- MAD3 (Mad3p): implicated via orthology, IEA based on BUB1B (Hsa), Bub1b (Mmu)

Identifier: DOID:0080141
Synonyms: chromosomal mosaicism due to mitotic instability; instability mitotic non disjunction syndrome; MVA1; MVA syndrome
Parent terms: is a autosomal recessive disease; is a mosaic variegated aneuploidy syndrome
